Organism: Drosophila melanogaster
Source: GTRD 18.06
Method: at least one ChIP-seq meta-cluster of the factor in the promoter, -1000 to +100 bp from the transcription start site

Bound genes (51):
- Acsf2 (Acyl-CoA synthetase family member 2)
- amon (amontillado)
- asRNA:CR44512 (antisense RNA:CR44512)
- asRNA:CR46005 (antisense RNA:CR46005)
- CG13390 (uncharacterized protein)
- CG14100 (uncharacterized protein)
- CG14762 (uncharacterized protein)
- CG16956 (uncharacterized protein)
- CG17294 (uncharacterized protein)
- CG31886 (uncharacterized protein)
- CG42784 (uncharacterized protein)
- CG43850 (uncharacterized protein)
- CG4586 (uncharacterized protein)
- CG4829 (uncharacterized protein)
- CG5541 (uncharacterized protein)
- CG5611 (uncharacterized protein)
- CG5805 (uncharacterized protein)
- CG5973 (uncharacterized protein)
- CG6602 (uncharacterized protein)
- CG7737 (uncharacterized protein)
- cpo (couch potato)
- eEF1gamma (eukaryotic translation elongation factor 1 gamma)
- eIF2Bbeta (eukaryotic translation initiation factor 2B subunit beta)
- Ets96B (Ets96B)
- fkh (fork head)
- Hmg-2 (High mobility group protein 2)
- jp (junctophilin)
- Kah (Kahuli)
- l(1)G0320 (lethal (1) G0320)
- LanB1 (LanB1)
- lncRNA:CR31840 (long non-coding RNA:CR31840)
- lncRNA:CR42794 (long non-coding RNA:CR42794)
- lncRNA:CR43126 (long non-coding RNA:CR43126)
- Mad (Mothers against dpp)
- mir-4981 (mir-4981 stem loop)
- mir-9378 (mir-9378 stem loop)
- moody (moody)
- Mtl (Mig-2-like)
- Nup154 (Nucleoporin 154kD)
- org-1 (optomotor-blind-related-gene-1)
- Rok (Rho kinase)
- RpL9 (Ribosomal protein L9)
- RpS19a (Ribosomal protein S19a)
- RpS28b (Ribosomal protein S28b)
- Setd3 (SET domain containing 3)
- sp3 (spermathreecae)
- Sptr (Sepiapterin reductase)
- Ten-a (Tenascin accessory)
- Tob (Transducer of ERBB2)
- Toll-7 (Toll-7)
- Ugalt (UDP-galactose transporter)

Factor: CG4328 (uncharacterized protein)
